porphyrin-containing compound biosynthetic process
Candida parapsilosis CDC317, Gene Ontology annotations

The chemical reactions and pathways resulting in the formation of any member of a large group of derivatives or analogs of porphyrin. Porphyrin consists of a ring of four pyrrole nuclei linked each to the next at their alpha positions through a methine group.

Identifier: GO:0006779
Parent terms: is a porphyrin-containing compound metabolic process; is a tetrapyrrole biosynthetic process
Child terms with annotated genes: uroporphyrinogen III biosynthetic process (1); heme biosynthetic process (1)
Aspect: biological process
Evidence codes: IEA electronic annotation

Genes annotated directly (3):
- CPAR2_404040 (uroporphyrinogen decarboxylase): acts upstream of or within, IEA
- HEM13 (coproporphyrinogen oxidase): acts upstream of or within, IEA
- HEM14 (oxygen-dependent protoporphyrinogen oxidase): acts upstream of or within, IEA

Further genes annotated to more specific terms (2):
CPAR2_101570, HEM4
